microRNA set: lipid droplet formation (GO:0140042)
Species: Homo sapiens
Database: miEAA, GO Annotations indirect mature

microRNAs (215):
hsa-miR-302e, hsa-miR-6856-5p, hsa-miR-432-3p, hsa-miR-873-5p, hsa-miR-8485, hsa-miR-1257, hsa-miR-1276, hsa-miR-660-3p, hsa-miR-5698, hsa-miR-1269a, hsa-miR-520a-3p, hsa-miR-520b-3p, hsa-miR-646, hsa-miR-1296-3p, hsa-miR-3662, hsa-miR-6499-3p, hsa-miR-3934-3p, hsa-miR-3909, hsa-miR-6081, hsa-miR-26b-5p, hsa-miR-3150b-3p, hsa-miR-2355-5p, hsa-miR-373-3p, hsa-miR-2355-3p, hsa-miR-3153,
hsa-miR-127-5p, hsa-miR-6736-3p, hsa-miR-15a-5p, hsa-miR-569, hsa-miR-6829-3p, hsa-miR-4635, hsa-miR-2278, hsa-miR-1255b-5p, hsa-miR-6826-5p, hsa-miR-5702, hsa-miR-6787-3p, hsa-miR-183-3p, hsa-miR-4689, hsa-miR-4466, hsa-miR-125a-3p, hsa-miR-603, hsa-miR-6165, hsa-miR-27b-3p, hsa-miR-20b-5p, hsa-miR-6870-5p, hsa-miR-423-3p, hsa-miR-4768-3p, hsa-miR-1343-3p, hsa-miR-6887-5p, hsa-miR-15b-5p,
hsa-miR-503-5p, hsa-miR-335-5p, hsa-miR-6729-3p, hsa-miR-6749-3p, hsa-miR-124-3p, hsa-miR-324-3p, hsa-miR-7-5p, hsa-miR-4529-3p, hsa-miR-6764-5p, hsa-miR-484, hsa-miR-328-5p, hsa-miR-520a-5p, hsa-miR-6783-3p, hsa-miR-1178-5p, hsa-miR-106b-5p, hsa-miR-4517, hsa-miR-526b-3p, hsa-miR-520e-3p, hsa-miR-324-5p, hsa-miR-1294, hsa-miR-1915-3p, hsa-miR-4264, hsa-miR-4524a-5p, hsa-miR-582-5p, hsa-miR-1976,
hsa-miR-206, hsa-miR-513a-5p, hsa-miR-6778-5p, hsa-miR-676-3p, hsa-miR-6832-3p, hsa-miR-299-3p, hsa-miR-5009-5p, hsa-miR-613, hsa-miR-939-3p, hsa-miR-497-5p, hsa-miR-4769-5p, hsa-miR-6795-5p, hsa-miR-1269b, hsa-miR-132-3p, hsa-miR-16-5p, hsa-miR-302a-3p, hsa-miR-6852-5p, hsa-miR-27a-3p, hsa-miR-302d-3p, hsa-miR-8058, hsa-miR-1-3p, hsa-miR-7854-3p, hsa-miR-4294, hsa-miR-365a-3p, hsa-miR-548ad-3p,
hsa-miR-451b, hsa-miR-4523, hsa-miR-935, hsa-miR-4316, hsa-miR-6758-5p, hsa-miR-181a-5p, hsa-miR-1321, hsa-miR-4471, hsa-miR-6838-5p, hsa-miR-1304-3p, hsa-miR-509-3p, hsa-miR-4654, hsa-miR-675-5p, hsa-miR-520d-3p, hsa-miR-6885-5p, hsa-miR-1306-5p, hsa-miR-627-3p, hsa-miR-6742-3p, hsa-miR-520c-3p, hsa-miR-205-3p, hsa-miR-23b-5p, hsa-miR-6742-5p, hsa-miR-205-5p, hsa-miR-4648, hsa-miR-7109-5p,
hsa-miR-320a-3p, hsa-miR-7106-5p, hsa-miR-125b-5p, hsa-miR-302c-3p, hsa-miR-5187-3p, hsa-miR-302b-3p, hsa-miR-4738-3p, hsa-miR-4797-3p, hsa-miR-6778-3p, hsa-miR-525-5p, hsa-let-7e-5p, hsa-miR-4695-3p, hsa-miR-764, hsa-miR-195-5p, hsa-miR-143-5p, hsa-miR-6852-3p, hsa-miR-6858-5p, hsa-miR-1255a, hsa-miR-6848-3p, hsa-miR-891b, hsa-miR-519d-3p, hsa-miR-223-3p, hsa-miR-1303, hsa-miR-7704, hsa-miR-106a-5p,
hsa-miR-8066, hsa-miR-15b-3p, hsa-miR-6791-3p, hsa-miR-3928-5p, hsa-miR-4772-3p, hsa-miR-346, hsa-miR-6128, hsa-miR-99b-5p, hsa-miR-512-3p, hsa-miR-1205, hsa-miR-6825-5p, hsa-miR-216b-3p, hsa-miR-17-5p, hsa-miR-6843-3p, hsa-miR-6806-3p, hsa-miR-4524b-5p, hsa-miR-6739-5p, hsa-miR-498-5p, hsa-miR-1287-5p, hsa-miR-8059, hsa-miR-6836-3p, hsa-miR-1292-5p, hsa-miR-101-3p, hsa-miR-372-3p, hsa-miR-198,
hsa-miR-150-5p, hsa-miR-20a-5p, hsa-miR-4795-5p, hsa-miR-1286, hsa-miR-1227-3p, hsa-miR-191-5p, hsa-miR-4723-5p, hsa-miR-7111-5p, hsa-miR-3137, hsa-miR-4496, hsa-let-7b-5p, hsa-miR-23a-5p, hsa-miR-765, hsa-miR-92a-3p, hsa-miR-4784, hsa-miR-877-3p, hsa-miR-6733-5p, hsa-miR-10a-5p, hsa-miR-1233-5p, hsa-miR-1913, hsa-miR-615-5p, hsa-miR-6890-3p, hsa-miR-6854-5p, hsa-miR-5001-3p, hsa-miR-18a-3p,
hsa-miR-93-5p, hsa-miR-3135b, hsa-miR-505-3p, hsa-miR-5571-3p, hsa-miR-539-5p, hsa-miR-3934-5p, hsa-miR-365b-3p, hsa-miR-5089-3p, hsa-miR-6134, hsa-miR-4722-5p, hsa-miR-494-3p, hsa-miR-4452, hsa-miR-4668-5p, hsa-miR-424-5p, hsa-miR-155-5p
